negative regulation of alpha-beta T cell differentiation
Homo sapiens, Gene Ontology annotations

Any process that stops, prevents, or reduces the frequency, rate or extent of alpha-beta T cell differentiation.

Identifier: GO:0046639
Synonyms: down regulation of alpha-beta T cell differentiation; down-regulation of alpha-beta T cell differentiation; downregulation of alpha-beta T cell differentiation; negative regulation of alpha-beta T lymphocyte differentiation; negative regulation of alpha-beta T-cell differentiation; negative regulation of alpha-beta T-lymphocyte differentiation
Parent terms: is a negative regulation of T cell differentiation; is a negative regulation of alpha-beta T cell activation; is a regulation of alpha-beta T cell differentiation
Regulates: negatively regulates alpha-beta T cell differentiation
Child terms with annotated genes: negative regulation of CD4-positive, alpha-beta T cell differentiation (21); negative regulation of CD8-positive, alpha-beta T cell differentiation (3)
Aspect: biological process
Evidence codes: IEA electronic annotation; ISS sequence or structural similarity

Genes annotated directly (2):
- GLI3 (GLI family zinc finger 3): involved in, ISS; IEA
- IHH (Indian hedgehog signaling molecule): involved in, ISS; IEA

Further genes annotated to more specific terms (24):
ANXA1, ASCL2, CBFB, CD69, FOXP3, HMGB1, IL2, JAK3, LGALS1, LOXL3, RC3H1, RC3H2, RUNX1, RUNX3, SLC4A2, SMAD7, SOCS1, SOCS5, STAT5A, TBX21, TNFSF18, TNFSF4, ZBTB7B, ZC3H12A
